homogentisate catabolic process
Mus musculus, Gene Ontology annotations

The chemical reactions and pathways resulting in the breakdown of homogentisate.

Identifier: GO:1902000
Synonyms: homogentisate breakdown; homogentisate catabolism; homogentisate degradation
Parent terms: is a phenol-containing compound catabolic process; is a benzene-containing compound metabolic process; is a monocarboxylic acid catabolic process
Aspect: biological process
Evidence codes: IBA biological aspect of ancestor

Genes annotated directly (1):
- Fah (fumarylacetoacetate hydrolase): involved in, IBA
